# Hippocampus

Organism: Homo sapiens
Source: Harmonizome dataset dbGAP Gene-Trait Associations
Set type: trait
Association: gene-trait associations curated from genetic association studies
Measurement: genetic association by data aggregation from genome-wide association and other genetic association studies

A curved elongated ridge that extends over the floor of the descending horn of each lateral ventricle of the brain and consists of gray matter covered on the ventricular surface with white matter; The hippocampus is a part of the temporal lobe, which has a well established role in learning, memory and emotion. (BRENDA Tissue and Enzyme Source Ontology, BTO_0000601)

Genes (29):
- HMGA2 (high mobility group AT-hook 2)
- MSRB3 (methionine sulfoxide reductase B3)
- GRM3 (glutamate metabotropic receptor 3)
- ASTN2 (astrotactin 2)
- IPO9 (importin 9)
- EFNA5 (ephrin A5)
- DTHD1 (death domain containing 1)
- DPP4 (dipeptidyl peptidase 4)
- RUFY3 (RUN and FYVE domain containing 3)
- PRUNE2 (prune homolog 2 with BCH domain)
- ZBP1 (Z-DNA binding protein 1)
- MROH8 (maestro heat like repeat family member 8)
- MAGI2 (membrane associated guanylate kinase, WW and PDZ domain containing 2)
- CHRM5 (cholinergic receptor muscarinic 5)
- AVEN (apoptosis and caspase activation inhibitor)
- PRDM5 (PR/SET domain 5)
- PRAMEF17 (PRAME family member 17)
- PRAMEF16
- SCN8A (sodium voltage-gated channel alpha subunit 8)
- RPN2 (ribophorin II)
- ARSB (arylsulfatase B)
- IPMK (inositol polyphosphate multikinase)
- MAL2 (mal, T cell differentiation protein 2)
- HLCS (holocarboxylase synthetase)
- ZNF717 (zinc finger protein 717)
- CDH10 (cadherin 10)
- CDH13 (cadherin 13)
- OR6X1 (olfactory receptor family 6 subfamily X member 1)
- SCFD1 (sec1 family domain containing 1)
